# ARID3A HEPG2 HG19

Organism: Homo sapiens
Source: ChEA3, ENCODE ChIP-seq library
Content: genes bound by the factor in one ENCODE ChIP-seq experiment

Putative targets (1831):
NUP133, DRAM1, ZNF143, SSC4D, ZNF564, TSPYL1, BPNT1, ZCCHC8, TRIM5, CMTM3, CD80, FAM186A, ZNF222, PEX11A, ECHDC2, COPS2, URM1, ETFA, SPCS1, SYNJ2BP-COX16, EDEM2, GEMIN8P4, BIVM, TPD52L1, SARAF,
AP3M1, CCDC7, PABIR1, HPS3, YY1, CCDC51, NTHL1, PABPC1, BTN3A3, UMPS, ABHD11, LTO1, FKBPL, PNRC1, TAB1, TVP23B, FUNDC2, DCAF5, SHC1, SRFBP1, CTNND1, NDUFB9, MRS2, HARS2, TMEM126A,
POP7, BMS1P4, UTP4, KRABD5, CBLN2, PRDM15, ZSCAN12, ZNF585A, ZNF394, DGCR6L, YIPF3, PCID2, GAS2L3, DOCK5, HINT1, RBMXL1, PSMD4, CWF19L1, SLC36A1, COX5B, VCL, ALKBH6, TBC1D13, CARHSP1, AGT,
LDHD, LINC00235, ZFHX2, USP34, UBE2J2, IGFBP1, TMEM161B, SLAIN2, CCNA2, HACE1, THSD1P1, CCDC159, MEAK7, YIPF4, CAP2, RRM1, DOP1B, YIPF2, INCA1, HILPDA, ARHGAP29, SLC3A2, ADGRG6, RINT1, CDKL5,
CENPW, PRKAG1, RNF216, GTF2H3, RETSAT, ATP2B4, SCARB1, ADAM22, WDR31, EFNA1, NHSL1, ABCD4, XTBD1, LRRC56, ATE1, RNMT, MED25, PDIA6, ZNF620, RBMS1, ALG13, TGDS, HIF1AN, AMBP, NDUFB7,
RNF121, CCL20, RMDN3, POGK, TACO1, FZD4, NBEAL1, SEC13, SSR1, NSMCE4A, IFT172, FADS1, IQGAP3, RFC1, NEK11, TRIT1, EXD3, DCP1B, CXCL8, ORC3, MTMR2, AAAS, AQR, ITGA6, GNPTG,
TPK1, SRRM2, AIFM2, SNX1, SGCE, ZKSCAN4, TUT7, A2M, NCOR1, EEPD1, AZGP1P1, PCF11, NUFIP1, ZNF343, BCDIN3D, CIAO2A, NSUN3, GOLPH3, VTRNA1-2, BAP1, TXNDC17, TMEM14A, ALG9, ZNF808, EID2B,
ENTPD3-AS1, AHSG, ZFAND4, PPAN-P2RY11, ADPRS, FANCG, ARV1, BUD13, SEC61A2, GOLGA4, UPF2, NAA25, TTI1, CBX3, PPIB, PRPF38B, UBL7, UQCRFS1, ZNF839, DTYMK, MYL12A, ABCE1, TBC1D12, KCTD21, CDKAL1,
ADH5, DPY19L1, MIR3615, SPEF2, DYNC1H1, RANBP3, KBTBD7, ARMC10, ZNF737, MED29, TATDN1, SNHG10, ZNF76, ATG7, LCAT, FAM204A, ZSWIM6, TYW3, UBR7, ATP5F1E, SMARCC1, SYMPK, PACC1, GATC, ATF1,
AFMID, ZNF551, SLX4, CBX8, SHCBP1, CEBPA, SEC14L1, RPS19, NFKB1, ASPSCR1, SPRY1, ATR, FBXL9P, CPSF1, SS18, PYROXD2, IER2, GTF2IRD1, ZNF490, ELOC, SURF6, GDE1, ENY2, ALG1, RPL31,
RNF111, GNB1L, PRORSD1P, RPL36A, SEPTIN7P2, ZNF322, CSRNP1, MTIF2, IPO8, BIRC5, LDHA, MIIP, ANKRD1, PPP1R3E, MRPL22, PDCL, EIF4A3, CCDC28A, PUS7, VWA8, SDHAF2, SYDE2, THUMPD1, GCC1, KLHDC7A,
THRAP3, MAPT, ELL2, PYGO2, DNAJA1, JTB, LRRC27, ITGB5, RWDD3, C2CD5, SYNJ1, H4C2, FBXW2, AMOTL2, ARSH, MX1, MZT2B, LRRC49, OSGIN1, EPG5, DDX20, POLR2M, EIF4EBP3, DCTD, TOMM5,
PLPP3, PDZK1, DHTKD1, ZNF844, LUC7L, ANKRA2, RPL28, CKLF, NUP155, SYNJ2BP, NPM1, POGZ, SEMA3G, SPAG8, SSR3, ZBBX, RPL38, PDHB, COA4, ZNF414, AGPAT5, AGK, PSME1, SLC7A5P2, ERV3-1,
ACE2, PHF6, AEN, YJU2, ACADVL, DNAJC6, VPS25, RTN3, LHPP, TMEM208, AHCYL1, ZNF653, PTCD3, MFN2, F10, PDHX, SNORD18A, CKAP5, ATF2, MRPS11, TAX1BP3, MELK, TBC1D22B, EXT1, DCDC1,
NDUFA1, KIF20B, MARCHF8, ZNF814, TTC39B, SC5D, DCUN1D5, JMJD4, DPH1, UGP2, TCEA1, ATP7A, SLC22A11, INTS13, SMC5, UEVLD, SLC30A5, PTPRM, RBM19, TRAIP, FAT1, TRA2B, DGUOK, HPN, GABARAPL2,
TMEM116, SRRD, PGD, PTCD2, IFI27L1, ACAA1, FKBP1A, RASL10B, ARL4D, RPS20, FLNB, H2AC6, ATP6V0D1, NEURL2, HMOX1, RNF4, CLCN7, PDXDC1, ZNF333, KANSL3, BLTP2, SLC49A4, PXDC1, IK, SLC67A2,
SPG21, WRNIP1, CASS4, SNHG20, RRP15, RAB14, HLF, CNBP, SRPRA, ABTB2, NEIL2, RPA2, ZIM2, RGS5, SDCBP, ATP13A1, MLXIPL, NDUFS4, VWA5A, FDX2, VPS33A, STOM, AP2A2, CHSY1, MND1,
FARP2, JAGN1, ARAF, NSUN6, FUT6, RWDD2A, VPS37C, SMIM11, NEK7, CCNB1IP1, MIEN1, NXT1, GEMIN6, MAP2K5, POLR2D, TIMM10B, TOMM7, TBR1, MRPL47, KRT8, RBL2, TMEM186, ANKRD52, ZNF845, ZNF148,
GGACT, VPS4B, THADA, SSNA1, KIAA0825, WBP4, PPP1CB, DNAL4, STRADA, DUSP11, NFXL1, ADSL, SPPL2B, SEPTIN6, DSE, STK16, TMED2, MIR564, TMEM101, CCDC12, CEP135, SOCS2, ZNF593, SNRNP70, PGS1,
ECI1, COQ8B, NUP58, PHGDH, CYP1A1, NOL12, SIRT6, CDC26, NDUFA12, ATP5MK, DCAF7, SMCR8, MRPS22, NOTCH2NLA, BCAS2, SCRN1, CYB5B, HSDL1, PPP2CB, TMOD3, NDUFA13, COG2, NSL1, SPRED1, IQCE,
SEC16A, DNM1L, ISG20, CHMP5, FAU, COX6A1, CUTA, DBR1, CTSL, RPP40, MRPL38, ZNF195, TIPIN, GTPBP4, ZFYVE27, DCAF4, ACBD7, PAXBP1-AS1, IER3IP1, SMARCD2, RPL11, RNF185, DOP1A, PDE4DIP, TIMM8B,
ERMP1, BAG3, PRKAR1A, AIMP2, ARHGAP24, ERLEC1, SRCAP, HCFC1R1, PPFIBP2, TTC5, WDTC1, SFT2D2, TMEM214, FKBP3, TNPO2, ARF1, UBE2A, YIF1A, POLM, DLD, ZNF324B, GPR39, PPIH, TRIB1, CAMK2D,
WFDC3, PTPN6, AATF, EXOC4, GUSB, VCF1, ZNF682, PABPC4, TRIM25, GTF2A1, FAM171A2, EIF4A1, ALDH2, GLB1L, SNRK, MED10, CDK5RAP2, CDK2AP2, BPGM, SERTAD3, PPP6C, CTNS, PEX16, TAF5L, H3P6,
CCDC167, NT5DC3, RASD1, GPCPD1, RGPD8, CCAR2, LATS2, ZNF205, OGG1, FEM1C, PEX3, KIFBP, NR4A3, NIPA1, ANAPC2, SRRT, WDR27, SCAP, RPL22L1, TFCP2, DHX58, PRPF40B, NBR2, GLIPR1L2, SRD5A1,
JUP, ZBTB33, ULK4, UBALD1, ZNF211, CDKN3, PRPF39, LYPLA1, SNRNP27, ERN1, COPS7B, FGA, FBXO24, SLC25A44, ZFP1, AGMO, EXOSC10, NOP10, CRBN, TADA3, XRN2, SNX9, PPP2R3C, CAPRIN1, DOCK7,
CDC14A, ZCCHC9, NET1, IFT70A, ZNF709, RBM26-AS1, SIVA1, MIX23, CLCN3, ZBTB3, MRPL17, KBTBD6, OSBP, ZNF91, PDLIM5, NCBP2, NDUFAF2, SPIN2B, PRKN, SMARCA1, TEX10, TM4SF4, UBE2N, TUBB2A, ZNF335,
ZNF44, SBDSP1, DCP1A, ZNF780A, ARB2A, DHX57, ZNF696, MAN1A2, ASAH1, AGPAT1, ZNF461, OAF, KRTCAP2, CD68, AP4E1, XYLB, EHD1, SLC25A19, FBXO36, ATP6V1E1, SLC12A6, SLC25A15, CGRRF1, PAM16, TPST1,
ABLIM3, WDR6, ALG2, ARF4, CPNE1, ALG12, PCK2, SCAF8, APOB, STK25, TMEM42, ATP6V0E2, PSMC3IP, NXF1, DPP8, GRN, CMTR1, APEX2, ANKRD26, ATG4B, ERICH1, CDCA5, UNC50, PHLDA1, DICER1-AS1,
KANSL2, SOAT1, LINC00240, PGM3, ERF, KATNA1, DDX27, KARS1, MRPS17, MTHFD2, BCLAF1, EXOC6B, SNU13, CHD6, PRPF38A, ZNF282, FBXO42, EIF5A2, MAP3K13, ZDHHC24, TTC31, NUDT2, FKBP1A-SDCBP2, GABARAP, IFT122,
RPL36AL, RAB4A, TTC33, ANKRD46, FAAH, BTN2A2, FANCD2, FAM13B, ZNF45, VPS53, OGDH, FTL, APOC2, UGT2A3, GLOD4, EZH2, PSPH, NAT9, NUP214, MUS81, RAD51C, NAA16, JKAMP, S100PBP, CMPK1,
ABCA5, BEX1, SPG11, NCKIPSD, AKIP1, METTL18, MON1A, RPGR, SERPINF1, TIMCC, RSRC2, PLPPR1, SIRT4, IL32, SPECC1, JUNB, COMMD8, RPS27, FHOD1, EIF1B-AS1, NUDT19, ERLIN2, USP45, TRAK2, CCDC86,
GTF2H1, FERMT2, TSHZ1, MRPS31, UQCRB, ZNF783, TRMT10C, IPPK, EIF5B, CEP57L1, TBX1, RNF216P1, ZNF398, APOL6, KYAT3, ZNF766, GSTCD, OTUD3, PHKG2, PDIA5, NDEL1, PSRC1, SNAPC2, NAPB, MRPS2,
RNF168, UFSP2, MTMR10, SERPINB8, ZDHHC4, ICA1L, COX5A, SAAL1, F7, CWC27, PPWD1, LONP2, ALAS1, FAM110A, CTSH, ALS2, CBX5, UBA2, CCDC38, ZFP37, COG4, PNP, RBM14, ZKSCAN8, AP2M1,
SLC25A37, TUBGCP4, RNF103, C1RL, TIPARP, TJAP1, LINC00114, LYZ, NFS1, GEMIN5, STEAP2, SYNRG, TOM1L1, ACP1, MRPS15, APPL2, NSMAF, MOGS, IPO9, ATP1A1-AS1, CTSC, NKAPP1, POLR1C, PPP2R5B, NOP58,
ACTB, DNAJA2, SKP1, MYADM, PTCD1, ARFIP2, ZNF675, LUZP1, ZNF614, SUGT1P3, ATP5MG, CEP63, PPP2R5E, TRMT13, ATG9A, COQ4, DNMT3A, MTDH, PSEN1, ATP5F1D, EIF2B1, PTHLH, LYRM2, SSB, TRMT61B,
UGGT2, ACTR5, IFFO1, AGMAT, ADAP1, TARS1, RPAP1, RFXAP, SNIP1, RUBCN, B4GALNT1, PAIP1, SNX13, METTL2B, SNHG9, YTHDC2, PHLDB2, ALDH1L1, PLOD2, NXPE3, CCNB1, NEURL3, KBTBD3, SRSF9, TRAPPC2L,
COPS9, NHP2, SH3RF1, APBB2, GPR135, CLCC1, SLC25A39, PEX14, ZNF689, KHDRBS3, ALB, TCEAL8, ANKRD13C-DT, TUBG2, DHRS13, TSG101, PURPL, IRF2, VPS37A, MARS1, NT5C, DYNLT1, RING1, PGBD1, ATN1,
SLC35B4, MIR3178, THOC2, HIF1A, CCDC149, BCAS4, ZNF799, CLPP, SMAP1, MROCKI, MTCH2, SRRM3, RAB5C, DNAJC24, RFT1, FIBP, GK5, FANCC, PTBP2, POP4, NIPBL, NDUFB10, KLHL7, EIF2B3, MED4,
RPLP0, NOB1, HIBADH, MPV17L, GPALPP1, CIAO2B, RPTOR, METTL22, KCTD14, H1-10, RAB1A, PIN4, TMEM216, CDC42EP4, UGT2B4, ARFGAP1, SUCLG1, PRKCSH, PPP1R8, SNRPC, SARDH, HNRNPH3, SEC22B, PRPF4, DEF6,
WDR44, POLD1, RAB7A, MYO19, PRPF19, TGM2, ARFGEF2, VPS72, DENND6B, POLR3A, CST3, GEMIN4, MBL2, MIEF1, OCIAD1, BDNF-AS, BRD9, ZSCAN9, ESCO1, TERF2, IFRD1, TMX3, KLC4, NSMCE1, ZNF747,
BPIFB2, ZNF569, FOXRED2, NUP93, ZNF708, PSMA2, CD274, ALG10, MAEA, ATG5, STAM2, ACTL6B, ARL2BP, DCAF17, GRAMD1C, TEP1, RSBN1, TAF13, MAT2A, CDC42, ACADSB, AMFR, CCDC148, SERPINA6, TNFRSF1A,
CPN2, SLC16A14, PLPBP, WDR7, MVD, CSNK1D, SLC1A4, SCRN2, SLC35B3, ZNF284, QTRT2, SGMS2, AZI2, ARHGAP5-AS1, MORC4, HTR1E, AADAT, AFF1, CUL7, RPL37, CCDC163, ZFPL1, ZNF781, GPR160, INO80B,
SCAND2P, TMEM106A, CAPN5, VPS50, HMGN5, MLLT11, LRRC8B, MFN1, F11, SLC35A3, DGAT1, CKLF-CMTM1, DMAP1, PPP1R15A, PLAA, TAF1B, SALL4, KIAA0753, PEX12, ATP2A2, EXOSC1, MEF2A, ITGB1, PRDM10, PPM1K,
ETHE1, POLDIP2, MKNK2, ACTR2, ZNF556, NAF1, PAN2, GTF2E2, NLE1, MTRR, N4BP2, LUC7L3, ECD, MANBAL, MMUT, SEPTIN10, DNAJC30, ATP5MC3, PLEKHF2, ALCAM, UBE2D2, LGR4, CCT2, AANAT, PDCD10,
TCHP, RNF144B, ANGEL1, ZNF641, ZNF23, SERPINC1, EEF2, UNK, RBM17, DDX51, PDCD4, ZNF615, CDS2, SLC38A2, TMED7-TICAM2, PSD3, PIGN, IL6ST, ST7-AS1, NUDCD3, EXOSC2, PACRGL, TPX2, MTERF4, MYSM1,
TCTN3, ALKBH2, VDAC3, MRPL20, SS18L2, MRPL45, NPLOC4, CCNH, ZNF426, BRAP, STX18-AS1, MED13, TCF12, EIF3M, RNU11, TM9SF3, CFAP221, FARSB, NAGK, SGK3, CFL2, CTU2, PDLIM7, EIF3G, MRPS18A,
PNPT1, CLNS1A, POLI, BRWD1, LMO4, PIK3R4, DFFB, NR5A1, UBE2V2, KLHL2, SPNS1, EPC1, SREK1, JAK2, CEP78, RBMX, MFAP3, EEF1AKMT1, ATRIP, DNAJC11, ZNF512, DBNL, TMEM87A, PIGH, EXD2,
NUP50, ZNF526, UBE4A, UBE2D3, IRF1, DHX9, CUEDC1, SERINC3, EIF1B, MED21, SNRPF, TRAPPC8, ZNF317, UBE2E3, GINS4, RPL36A-HNRNPH2, SNHG7, ZNF174, TERF2IP, NOC2L, GTF3C6, UBXN2B, PUM1, TRAF6, SDHA,
TRAPPC4, USO1, PSMA4, USP10, MAGT1, UFM1, TBC1D2, SMOX, FBXO22, COX16, MIR3188, PAK4, NFYA, RBSN, ACSF3, KLHDC1, SELENOK, TMPO, FASTKD1, CKAP2L, CCND1, CLEC16A, HMMR, ABCC2, ARL13B,
DNLZ, MBOAT4, ID1, DYNC2I2, MIR4453, SYNCRIP, TTC27, SP4, RPS28, APPBP2, ANTKMT, POR, PNKP, PSMC3, ST6GALNAC6, CLIC4, TMEM52, EFNA4, TNFSF10, RAB3GAP1, TPP1, ADAM17, TTC12, ATIC, MED1,
RNF7, DSTYK, ZNF563, CDC27, DUSP10, KRAS, BBS1, CALM1, NELFCD, ALDH18A1, ACO1, CFI, PGBD4, IGHMBP2, MAP3K7, RANBP6, PEG3, COPS3, GOT2, CPE, TSNAX, VPS13A, ZNF572, ZBTB17, GRPEL2,
XRRA1, YTHDC1, CCDC47, HNRNPAB, BTG1, ULK3, TMEM67, ACAT1, BAIAP2L2, POFUT3, NOC4L, VASN, NCAPG2, MCPH1, FASN, ITFG2, SNRPD1, SLC5A3, XPR1, DRG2, ABCF3, RNF166, MIR4442, PLBD2, ZC3H13,
TSPAN31, ABHD2, LMBR1L, RHOC, ING3, NOM1, AP1AR, ARL8B, KLHL28, HSCB, ASTE1, EID2, FASTK, SCNM1, FARSA, HTT-AS, MREG, PELI1, CORO1A, NT5DC1, NOL11, ZNF136, INTS12, EMC3, HACL2,
ZNF217, KIFC3, SF1, SCAMP1, TMEM45A, STAG3L4, FBXO28, SLC5A9, BYSL, SLC4A2, TMEM62, ACADS, AKR1A1, PIGM, MAP3K11, USE1, DNAAF1, TCEAL4, DCTN6, CBLL1, TBC1D17, XRCC5, WDR45B, RAD50, CAMLG,
SDHD, APTX, WDR93, CNKSR3, CANT1, TRAPPC10, IFRD2, BRD3OS, TMEM106C, UBE2F-SCLY, ZNF746, CPSF6, TATDN3, HMGB2, HNRNPUL1, EEF1E1, ITPR2, DLGAP5, METTL2A, DPAGT1, ARID5B, RPL30, GDF15, GPKOW, HS1BP3,
USP2, VASP, PRNP, VPS29, TBC1D5, TPH2, MED18, TAF12, SUGT1, POGLUT1, IFNAR1, PIGX, ST7, RECQL, IPO4, HRG, UBE2H, MRPL24, VPS8, EXOSC3, EIF4G3, SMARCAD1, CPEB3, CHTF8, INO80B-WBP1,
ABRAXAS2, LARS1, TXNDC11, EIF2D, GAK, VIL1, KLC1, PYCR2, PCDHB8, MKNK1, ABHD8, WDFY1, PTPRF, VTRNA1-1, DNAJC16, NHERF1, SCD, CUEDC2, SKIL, EZH1, SIKE1, COIL, BCS1L, OSTM1, PFDN5,
NEK4, MAP4K5, SLC25A51, ZNF701, LRATD2, ZNF281, NUP54, RPL39, ASGR2, DNAJC18, CAVIN2, ZSCAN21, EMP2, RRP8, ATP6V0A1, CEP152, VKORC1, CHPF, SLC30A6, SCN2A, NDUFA6, FAM8A1, FLII, VGLL4, SPTAN1,
G6PC1, ZNF778, MTARC1, PPAN, CEP97, ETAA1, MAP3K8, RAB5B, TTC4, BST2, RSAD1, QDPR, CHD9, HHEX, HMGCL, WDR13, NEDD4, ARL3, PPIF, NAP1L4, FAM149B1, CTNNB1, SULT2A1, GCNT3, ARNT,
STRAP, FLRT3, VAC14, UBAP1, WDR25, RBM45, TSNAX-DISC1, CMPK2, HPS4, RNFT2, SLC38A6, ASB3, VCPKMT, RAB10, GALNT4, IFT56, ZNF813, CNOT7, TRMT6, GFM1, MKRN2, TMCO2, MIR320A, DUS4L, POLR2C,
CUTC, TARBP2, PDRG1, SUMF1, SLC43A2, CDCA4, ZFR, SLC7A6OS, EPHA2, AFG2B, ZNF207, AK4, TNPO1, CUL4A, CWF19L2, SLC75A1, CALB2, SYP, FAM133B, CDC42SE1, PIBF1, DYNLRB2, SAP30BP, PRPSAP1, ANO3,
PLPP6, SF3B1, TFIP11, TATDN2, DDX6, NHLRC3, PIM2, GIGYF2, ZNF599, SGO2, ABCD1, MRPS23, TFG, RPS7, MLF1, AKAP9, MAFF, PARL, SNAI1, KIF5B, TTC14, TMBIM6, DOHH, CHRNA2, REEP5,
ABCA17P, ZNF571, HSD17B6, SLF1, ERGIC3, AAMP, FOXRED1, LAMB1, FBXO34, NEK5, ZNF649, EXOC2, DROSHA, CCDC57, MUL1, H2AJ, JUN, CCDC9, CSKMT, MAP3K20, SLC38A3, NCOA5, FAM114A2, CNST, NEU1,
BECN1, TMED7, FAM111A, ZNF669, VGF, MIR636, SPIN3, POLK, FBXO7, EDEM1, NDUFAF1, ARHGAP18, RRP12, PCNX1, PPA2, TMED9, ZNF589, DDRGK1, VPS28, ZNF286A, SPTLC1, ATP5ME, DANCR, STARD5, STXBP6,
TRIM4, TOMM22, RHOA, NKAP, ABHD5, CDC14B, ATP6V0E1, TRAM1, PI4KB, XKR9, PARP2, ARHGAP12, NR1H4, PNPLA6, SWT1, G6PD, VTRNA1-3, ZNF425, DHX40, CCDC43, DDI2, HIBCH, CLOCK, MBTPS2, LRRN4,
POLR1D, PRECSIT, B9D2, MYO1B, ATRN, BCAR1, RNF186, ZFAND6, FARS2, STK39, CES3, PINX1, MRPL33, RBM48, RNF113A, PART1, ELOVL6, EIF3E, PIGP, LRCH3, LRRC59, NDUFA2, NCOA4, TOMM70, DPYD,
ALDOA, ANKRD39, SHQ1, BUB1B, RAD9B, NRAS, ZNF451, KLHDC3, CAB39L, TROAP, RILP, MED8, SDC2, RPL34, FBXW8, EPB41L5, USP24, BCCIP, DNAJC19, FITM2, FGFR1OP2, NUP85, HAUS3, SAR1B, UBE2F,
NAP1L1, ITPRIPL2, MTPN, GAB1, LIAS, TEFM, DERA, TMEM132A, MORN5, ABCA11P, VNN1, UTP11, USP1, PRMT7, WDR73, SLC30A10, ABCA2, CENPU, ZNF438, SELENBP1, THUMPD3, SLC9D1, ATP1A1, MIR3928, CC2D1A,
DOCK4, LHFPL5, PIAS4, ZNF776, ZNF37A, EARS2, PRMT3, MRPL44, H1-10-AS1, ARL5A, PDS5A, TMEM128, PCYT1B, RPL5, ORC4, ATG10, INTS2, MRPL21, ZNF638, MRPS30, TNKS, PSAP, RPP14, ENDOV, LINC00467,
HAX1, ZNF771, WRAP73, AGO3, PARD6B, POLR1A, SAMM50, GNPDA2, DPH3, RPL7A, SERINC1, IPO7, SYS1-DBNDD2, UBE2L3, MLLT3, STEAP1, MEP1A, EDC3, PLEKHH2, VPS18, BTD, HIRIP3, THAP6, CD8A, MRPL19,
PRPF6, FAM162A, GAR1, UTP25, RNF8, RBM12, RND1, NDUFV1, STIL, TTC17, USP39, SYTL1, UIMC1, PCSK9, LRRC14, GPR107, ATG16L1, SAFB, TXLNA, RCC1L, HCAR3, JOSD2, ROR1, KPNA2, COG8,
BTN2A3P, KLHDC4, SERPIND1, NF1, ZNF837, POGLUT2, IRF3, DOK4, MTERF2, KLHL9, CPSF3, DHX33, TCP11L1, SLC33A1, E4F1, MOCS1, SF3B5, DYNC2I1, PRAME, CCDC40, MARCKSL1, LBR, NSUN5, CFHR4, NAT10,
POP1, ZNF276, SLC37A3, GUSBP1, COX6B1, ATPAF1, ZNF419, KPNA6, VPS41, L3MBTL3, DNAAF2, CAGE1, AXIN2, TSLIG3C, FBXL12, ARGLU1, NCEH1, STK17B, ALAD, SLC22A10, RBM14-RBM4, SELENOW, GDI2, LUZP6, EIF4E2,
CNNM3, ZNF441, SFR1, LSM7, SLIRP, IER3
